Organism: Mus musculus
Source: miEAA, GO Annotations indirect mature

microRNAs (48):
mmu-let-7b-5p mmu-miR-124-3p mmu-miR-124-5p mmu-miR-146a-5p mmu-miR-149-5p mmu-miR-16-5p mmu-miR-181a-5p mmu-miR-181b-5p mmu-miR-181c-5p mmu-miR-181d-5p mmu-miR-182-5p mmu-miR-196a-5p mmu-miR-196b-5p mmu-miR-199b-3p mmu-miR-1a-3p mmu-miR-223-3p mmu-miR-23b-3p mmu-miR-297a-5p mmu-miR-29a-3p mmu-miR-29b-1-5p mmu-miR-30e-5p mmu-miR-3101-5p mmu-miR-324-3p mmu-miR-329-3p mmu-miR-340-5p
mmu-miR-344b-3p mmu-miR-34b-5p mmu-miR-34c-5p mmu-miR-362-3p mmu-miR-377-3p mmu-miR-381-3p mmu-miR-425-5p mmu-miR-465a-5p mmu-miR-465b-5p mmu-miR-465c-5p mmu-miR-466d-5p mmu-miR-466f-3p mmu-miR-466i-3p mmu-miR-466i-5p mmu-miR-466k mmu-miR-466l-3p mmu-miR-466l-5p mmu-miR-467f mmu-miR-539-3p mmu-miR-669f-3p mmu-miR-686 mmu-miR-7b-5p mmu-miR-9-5p

microRNA set: aorta morphogenesis (GO:0035909)
